Organism: Homo sapiens
Source: miEAA, miRBase Pubmed precursor

microRNAs (30):
- hsa-mir-22
- hsa-mir-100
- hsa-mir-125b-1
- hsa-let-7f-1
- hsa-let-7a-2
- hsa-mir-21
- hsa-mir-29a
- hsa-mir-320a
- hsa-mir-143
- hsa-mir-125b-2
- hsa-mir-152
- hsa-let-7f-2
- hsa-mir-423
- hsa-mir-24-2
- hsa-mir-221
- hsa-let-7a-1
- hsa-mir-1-1
- hsa-mir-1-2
- hsa-let-7i
- hsa-mir-199a-2
- hsa-mir-185
- hsa-let-7a-3
- hsa-let-7g
- hsa-let-7e
- hsa-let-7d
- hsa-mir-199a-1
- hsa-mir-103a-2
- hsa-mir-24-1
- hsa-mir-103a-1
- hsa-let-7c

microRNA set: 20158877
